BL4386 (MAGED2)
Homo sapiens, Harmonizome dataset NURSA Protein Complexes

Set type: protein complex
Association: protein-protein complex associations by identification of protein in complex recovered using IP-MS
Measurement: protein complex by immuno-precipitation followed by mass spectrometry

Genes (262):
SMARCC2, NEDD1, KDM1A, BAZ1B, WDR5, WTAP, H1-1, HNRNPU, DHX9, RACGAP1, GTF3C2, DDX17, ACTL6A, EPRS1, SYMPK, FNBP4, DDX52, LARS1, KIF5C, IARS1, TUBA3E, EFTUD2, DNM1L, TBL3, GTF3C4,
NAP1L1, SET, EEF1A1, PSME3, SPOUT1, SF3B1, ELOC, CHMP4C, PRPF8, DDB1, PCBP2, RPS4X, HSP90AB1, S100A10, HSPA1L, HDAC2, SNRPB2, MSH6, TUBAL3, TOP2A, CCAR1, TOP2B, DDX50, SNRPD3, GTF2I,
HSPA8, ANLN, ABCA1, MTO1, RFC5, HNRNPF, NOLC1, CSTF3, H4C16, H1-10, ANXA2, HNRNPA0, NUMA1, ARID2, SCYL1, RFC3, SNRPD1, GCN1, GTSE1, ARHGEF2, U2AF2, H2BC10, NHP2, PUF60, PCBP1,
WDR33, XRCC6, RPL12, H2AC18, RBM25, EPPK1, H1-3, NAT10, CCT8, IGFBP3, KHDRBS1, CSTA, HSPA6, GTF3C1, CNOT7, ACTB, DDX5, RBM39, MZT2B, RPS8, SMARCA4, HNRNPM, NACC1, RPL7A, SCAF4,
RBMXL1, TUBA1B, NUP153, H2AC8, CPSF6, C4B, RIF1, NFIA, GAPDH, MATR3, HSPB1, SNRPN, HSPA1B, SRP14, CSTF1, EXOSC3, EIF6, INTS7, SEC16A, AIMP1, EXOSC8, RBM15, SLTM, PARP1, MKI67,
PELP1, NAP1L4, OSBPL5, RFC1, KCNE1, BLM, TPR, SF3B2, RPS2, TP53BP1, TTN, EML3, GEMIN5, SUPT16H, CUL2, MTREX, RPL8, SCYL2, HNRNPD, RPL17P39, HLTF, TOP1, MYO9A, TUBGCP3, TCOF1,
MSH2, PTBP1, RPS13, EEF1D, RPL18, SMARCA1, DYNC1H1, NUP160, HCFC1, DKC1, LAS1L, XRCC5, USP7, INPPL1, ALYREF, CPSF4, RPLP1, EXOSC10, SF3B3, RARS1, HNRNPAB, RPLP2, TUBB, PRKDC, NONO,
CUX1, RPS14, SNRNP200, EXOSC6, GATAD2A, EIF4A1, NPM1, CCAR2, SART1, TRIM33, TUBGCP2, RPS3, RUVBL2, RIC8A, U2AF1, LMNA, PLRG1, TARDBP, EXOSC4, HSPA5, MDC1, RPLP0, EXOSC9, P4HA1, CPSF1,
SFPQ, DSP, EEF1G, RRAGB, RFC2, CDC5L, MARS1, PLOD3, LSM14A, PWP2, ACTC1, HIRA, TUBG1, HNRNPK, CLTC, RPL35A, HNRNPA1, RPS6, DNTTIP1, HNRNPA3, CPSF2, KIF2C, KIF23, EEF1A2, CPSF3,
EXOSC7, P4HB, PCMT1, GATAD2B, KPNA2, SMARCA5, NUCLEOLIN, KIF18B, VIM, TRIM28, CSTF2, SPTBN1, EEF1B2P3, RPL9, SP1, MAGED2, TUBG2, POLR1G, HRNR, RFC4, ACIN1, RUVBL1, TUBB3, TUBB4B, HNRNPH1,
PRPF40A, VARS1, RPS27A, DDX21, FIP1L1, WDR82, HNRNPR, GNAS, RPL11, EIF4A3, INTS4, DDX3X
